# Nephrotic Syndrome

Organism: Homo sapiens
Source: Harmonizome dataset DisGeNET Gene-Phenotype Associations
Set type: phenotype
Association: gene-phenotype associations curated from genetic association studies
Measurement: genetic association by data aggregation from genome-wide association and other genetic association studies

Xref MGI. (Human Disease Ontology, DOID_1184)

Genes (8):
WT1, NPHS1, APOL1, ENG, LAMB2, AXDND1, DDOST, NPHS2

Link: https://www.disgenet.org/browser/0/1/0/C1704321
